Organism: Homo sapiens
Source: Harmonizome dataset TargetScan Predicted Conserved microRNA Targets
Set type: microRNA
Association: target gene-microRNA associations predicted using conserved miRNA seed sequences
Measurement: association by computational motif search

Genes (210):
MAN1A2 CHCHD3 SORCS1 OSMR ZXDB CTTNBP2 LONRF1 ZHX1 BCL2L11 UBE2V1 CROT EFHD2 PEDS1-UBE2V1 KRTAP1-5 ARL5A UBA5 CD2AP YWHAQ HAPLN1 CDK17 ACTR1A SLC25A4 ABCC4 KRAS PHF6
PIK3R3 HMGB3 SBF1 NAA25 BBC3 SNN SERTAD2 PLK3 HEG1 TCF7L1 ZNF512 TRIL FUBP1 TRIM33 TCF4 GDAP1 DNM2 HMGA2 RBBP4 AXIN2 SLC25A27 RIMS1 MALT1 KPNA1 MYOD1
MAGI1 PPP2CA GSK3B FUT8 CPT1A COLQ GPR12 HAND1 TPM3 PDGFRA NLRX1 SP7 GPX8 EXTL1 MMD LCOR GNAI3 ATP2C1 BACH1 CDK16 FXR1 PPM1K PSKH1 TMEM64 UBAP2L
CTSV TBC1D22B NLK SEL1L C6orf47 FGF9 STX1A MNS1 AFTPH CACNB2 SYNJ1 PRRG1 WNT4 ARFGAP2 ZNF207 DOCK4 LRP4 SNPH PEA15 ENAH MAGI2 RC3H1 GPR161 EGR2 ARL15
KATNBL1 ZNF287 ADAM10 TMEM115 WASF1 PLAU RAP1B ZRANB1 COL5A1 TM7SF3 PALD1 CBLL1 DYNC1LI2 KPNA3 ACSL6 NEDD4L ANKRD12 SLC44A2 ZNF322 PURB G3BP2 KCNN3 LIFR SRCAP ARHGAP19
MIEF1 RALA SLC71A1 HOMEZ FBXO21 MYH9 ST7L BMPR2 SEPTIN2 SPOCK2 TMEM98 SLC12A2 B3GNT1 EPHB1 ERLIN1 PALM2AKAP2 OTX1 SNTB2 SULF2 MYT1L FBXO45 WBP1L SUSD6 SERTAD3 RGMB
TMEM260 PTCD3 IGFBP5 WNK4 ATRX ANO6 ZNF710 ADGRL2 CAPN1 BMPR1B ABHD5 KCMF1 MICAL3 TGFBR1 RBSN CMIP NPR3 PARD6B FKTN MLEC HDAC7 SMOC2 KBTBD2 TANC2 CPLX2
NUMBL MARK1 PTBP3 FKBP5 BCL2L1 BSN ARHGEF17 AQP4 EEIG1 TENT5A ANGPTL4 VEZF1 LHFPL2 MIER3 PGAP3 RORA SNX13 ANKFY1 KLF6 SCAI VEGFA SLC25A44 CUL3 PXMP4 GNA13
DPY19L3 NUCKS1 CDKN2B DLGAP1 RAB11FIP1 DNAL1 NFIB ORC4 INO80D PEAK1

Set: hsa-miR-3545-5p
Link: http://www.targetscan.org/cgi-bin/targetscan/vert_70/targetscan.cgi?mirg=hsa-miR-3545-5p
